Organism: Mus musculus
Source: miEAA, miRBase Seed family mature

microRNAs (1):
- mmu-miR-6986-3p

microRNA set: UUUUCAC
